Vatalanib
Homo sapiens, DSigDB

Evidence: kinase inhibitor profiling, Roche panel

Targets (1):
- KDR (kinase insert domain receptor): Ki 12.5893 nM
